GO term: 4-hydroxy-3-all-trans-polyprenylbenzoate oxygenase activity
Species: Caenorhabditis elegans
Database: Gene Ontology annotations
Description: Catalysis of the reaction: 4-hydroxy-3-all-trans-polyprenylbenzoate + 2 H+ + O2 + 2 reduced [2Fe-2S]-[ferredoxin] = 3,4-dihydroxy-5-all-trans-polyprenylbenzoate + H2O + 2 oxidized [2Fe-2S]-[ferredoxin].
Identifier: GO:0106364
Parent terms: is a oxidoreductase activity, acting on paired donors, with incorporation or reduction of molecular oxygen, reduced iron-sulfur protein as one donor, and incorporation of one atom of oxygen
Aspect: molecular function
Evidence codes: IEA electronic annotation

Genes annotated directly (1):
- coq-6 (Ubiquinone biosynthesis monooxygenase COQ6, mitochondrial): enables, IEA
